TAL1 (TAL bHLH transcription factor 1, erythroid differentiation factor) (part 1 of 10)
Homo sapiens, GTRD 20.06

Method: at least one ChIP-seq meta-cluster of the factor in the promoter, -1000 to +100 bp from the transcription start site

Bound genes (26579):
FAM218A, MIR625, AC123912.2, ENSG00000223595, CCRL2, USP10, SLC30A4, ENSG00000249495, SMARCD3, FZD4, INSIG2, ST6GALNAC4, LOC105370781, AF064860.1, LRRC31, NPAS3, SLC5A10, SALL4P4, LINC00452, IRS1, SASS6, RBM26-AS1, SCGB1A1, ENSG00000225871, PHF19,
HNRNPUL1, ENSG00000257379, RNF133, AOC3, ENSG00000256825, DLX2, ADPRHL1, SPON1, AL360091.1, LIN9, THUMPD2, PARP14, ENSG00000230665, TLX2, THAP4, TOP6BL, PDLIM4, ENSG00000234502, SCUBE2, TUBG2, SYS1, ENSG00000244541, ENSG00000260404, AHSA1, PHACTR1,
PRR25, TMEM220, KNCN, CD93, ENSG00000273961, ENSG00000235280, LINC02241, RNA5SP379, CDH17, SYN1, TICAM1, MGAT1, SLCO5A1, AC011462.2, CLEC4OP, H2BC2P, NIF3L1, ADM2, AC009570.1, OR2W4P, ENSG00000275945, SDHAP4, TRAPPC2B, MS4A3, C5orf46,
GRM7-AS3, FER, CTCFL, CXXC4, ENSG00000253178, SEPTIN7P2, ENSG00000267299, ENSG00000279084, APC2, AC074327.1, CXCR2, COG1, ENSG00000239280, TTC9B, DPY19L3, ENSG00000277968, TPP2, EIF3J, ENSG00000232105, SNORA50C, MAT2B, SDC4, KCNH8, NHLH1, PPP1R13B-DT,
AC009086.2, CATSPER2P1, AL139099.4, SCN1B, ABHD3, GOLGA7, HDDC3, TSNAX-DT, AC018511.2, RPH3A, MIR5093, CDR2L, AC011445.2, RAD51AP1, ENSG00000229122, PAPOLB, EPS15-AS1, COMMD1, Telomerase-vert, WDR6, TRAPPC1, DUSP14, STX1B, PDCD5, NDE1,
CHCHD1, MAGT1, ENSG00000233590, ILK, ENSG00000279093, PHB2, ENSG00000256028, FAM131A, ENSG00000259687, KDM8, ENSG00000276738, GRID2, ENSG00000240006, ENSG00000259161, GNRH2, AL391095.3, FAM86GP, KIAA1328, ENSG00000186493, DENND5B-AS1, HECTD1, FBXL2, PGRMC2, AC016700.3, MIR3681,
LINC00523, AL928596.1, JOSD1, ANKRD19P, AC005229.4, MAPK1IP1L, CD200, AC115618.1, AC064852.1, COL7A1, ANKRD24, IQSEC3-AS3, NSUN2, SVIL-AS1, DPP7, MBP, JMJD1C, DYNLRB1, SESTD1, ENSG00000267125, ENSG00000281655, ENSG00000223401, MIR8064, TSPAN32, SRPRA,
GJB3, ANKRD9, PMS2P4, GPR84, ENSG00000237609, VPS26B, PDZRN4, RN7SL127P, PINK1, RASD2, MPIG6B, COX7C, TINF2, LEP, RNU4-59P, SMC2, ENSG00000268133, KHK, SLC35F6, PER3, ZBTB25, ENSG00000250162, LOC105371856, ENSG00000272446, NDUFA10,
ANKRD13C, PRKAB1-AS1, RN7SL74P, ARPP21, LOC124900312, ANAPC16, MIR6745, ACTR6, PCYT2, JAZF1, ENSG00000267611, DCAF8, ENSG00000272556, CTSZ, AC113192.3, NPHP3, ZFX, CXCL2, TMEM164, RAB6A, ABCC1, RNPS1, GDF9, ACTR2, CD1A,
ZNF41, GIPC3, HMGB1P7, ISG20, TDP2, PHPT1, NPM1P40, RPGRIP1, BAZ1A-AS1, RNU6-1216P, PRKAB2, SHROOM2, ENSG00000279901, AP5M1, DOK1, MARK4, VCP, TRBV15, ENSG00000228274, RPL36AP23, MIR5787, HACD4, ZNF300P1, MRPL41, AC008083.4,
BHLHE40-AS1, SLC22A16, SPMIP4, PEF1, WHAMM, ENSG00000226608, RFFL, ABHD18, RNF149, PTGR3, THOC7-AS1, RNASE7, ENSG00000263045, ENSG00000235035, PRR18, RNF111, ENSG00000226536, ENSG00000251569, RN7SL483P, AL137027.1, SELENOO, OR8Q1P, AC100791.2, RELB, SLC52A3,
P3H2, LINC01993, AKAP12, ENSG00000263293, USP13, MFGE8, AL136526.1, ZNF687, RIPOR3, ENSG00000273270, ARRDC1, ESRRG, COL5A1, RNU6-1001P, ALDH7A1, GALNT3, HEG1, ENSG00000273724, LPAR2, NTRK3, CLCN6, TMC3, ENSG00000243507, ENSG00000204791, TRMT6,
VCL, ENSG00000224043, SSPN-AS1, AP002433.1, MTUS2, PPP1R10, STK4-DT, ENSG00000280152, ENSG00000263862, RPL23AP94, PAICS, ENSG00000270917, ENSG00000267456, GBX2, CACNA1B, CARHSP1, MIR4256, LYRM4-AS1, SNHG1, SF3B1, B4GALT5, FRG1HP, ARRDC2, ENSG00000260103, PRR13,
LINC02135, ENSG00000235677, TMEM240, SLC25A13, PRSS12, ENSG00000280162, CCDC157, ENSG00000278896, SBDSP1, GSG1L, CHRNA5, ENSG00000236208, MYDGF, EPS15, CLDN7, GBP5, SLC39A13-AS1, RCN3, ENSG00000231881, PPP1R1A, AL118558.3, OLFM2, OR2S1P, MIR4766, ZSWIM4,
COMMD5, CCT8, MTMR9LP, AAR2, ATP6AP1-DT, SGIP1, ENSG00000270714, ENSG00000228986, EIF2AK3, FAUP4, AC010271.2, DPP10-AS1, ENSG00000260729, ENSG00000237601, YIPF7, NANS, CEACAM5, JMJD7-PLA2G4B, PHACTR3, LOC100505774, ENSG00000258897, ENSG00000274225, ENSG00000261549, GLI2, IFT57,
AF279873.3, CITED4, AC079600.3, GCGR, AC098868.1, GATA6, AC092440.1, POLR2J3-UPK3BL2, LOC105371279, ENSG00000258476, ENSG00000231991, AC010997.2, GUSB, LCN6, PFDN4, GARIN3, AC058791.1, CENPI, KRTAP16-1, CBX5, ENSG00000249898, ENSG00000215785, ENSG00000225008, ENSG00000178082, NSD1,
RPL32P27, GJA4, GAL, DSCR9, KCNIP1-AS1, DDX43, MST1R, AC103591.3, RRAGC, AC010761.5, ADGRE3, MIR6752, DNM2, ENSG00000254348, FBXL19-AS1, KLKB1, LRRC1, AC021351.1, LOC105375743, TACC3, TTC23, AC109495.1, LRRC47, TIMM23B-AGAP6, LOC124900229,
UIMC1, EFHD1, CCDC136, FGF13-AS1, CDC14A, ZNF503, PDZD8, PFKP, ENSG00000280388, LTF, YPEL3, TM2D1, ENSG00000255864, RPS26, ENSG00000227775, RN7SL159P, DNAJC17, DANCR, TECR, CDH23, TSPY26P, PLEKHH3, STMN2, AC011466.1, OLR1,
SLC12A4, SRSF9, DZIP1L, MDH2, AC107021.1, ENSG00000225984, ZNF561-AS1, TRH, CTNNAL1, R3HDM2, MIR4282, RNPC3, NQO2, ENSG00000260889, TAS2R7, BAZ2B-AS1, LONP1, TSPOAP1-AS1, MIR550A1, ZNF384, H2BC12, HIGD1A, ENSG00000267737, DCP2, ENSG00000259320,
WDFY3-AS2, AC005288.1, NPR2, LRRC8C-DT, TIMM10B, TUBBP6, LOC100131496, DOP1B, MIR3617, SYF2P2, TMEM263, RNU6-566P, DGLUCY, ENSG00000204584, LOC285097, CDCA7, LINC01902, SRSF6, VWA3A, SYDE1, LINC02418, ENSG00000228327, ZNF563, KCP, RN7SKP167,
CREBL2, LOC124903667, WDTC1, OGFOD1, FNDC11, RTEL1-TNFRSF6B, AC132872.1, ENSG00000282381, LINC00939, ZBED6, TUBB2A, RNU6-915P, PKD1L2, GSE1, ITCH, COX10-DT, RPS12, GARS1P1, AC121338.1, ENSG00000249539, SSH3, ENSG00000250348, ENSG00000237525, ENSG00000279013, PRKAG2-AS2,
ENSG00000224407, AL645608.5, C11orf71, ENSG00000279631, SFRP5, CTSF, AL451085.1, LOC124900339, ACOT7, KYAT1, MIR1289-2, DPY19L2P3, ENSG00000228265, LOC643307, PAQR8, UBE3D, ENSG00000260282, ENSG00000261832, ENSG00000230140, LOC729732, DUSP10, SDCCAG8, RNU6-45P, AC017104.3, GMEB1,
LINC00347, RPUSD3, DPH5, ENSG00000261439, AL353770.4, ENSG00000234813, AC084211.1, ATG2A, PLIN3, SMARCE1P5, LINC01168, YAF2, PREB, AP002478.2, TBC1D1, PPP3R1, PANK3, ADGRL2, LOC100421201, PTGES3L-AARSD1, ENSG00000228076, RN7SL842P, ZNF689, ENSG00000228144, MIR4708,
FAM187A, ZNF444, KLHL41, AC060234.3, PRUNE1, ZNF567, CH25H, MIR8079, ID2, POLG-DT, ENSG00000244301, SPCS3-AS1, SCIN, LDLRAD4-AS3, LOC100507562, ENSG00000255121, LOC105371574, AL121672.1, TACR2, PAFAH1B2, ZMYND15, SORD2P, GP9, ERI1, NIFK-AS1,
ICA1, RNU6-53P, ZBTB17, ENSG00000278778, SCN4B, ADAD2, ODAD2, TTR, KRABD2, HEBP1, FBXO11, TMEM184A, TEPSIN, MBTD1, CIB2, ZNF576, NAA38, ZNF891, DNAJC24, ZNF267, SNHG11, TRIM31-AS1, CALM3, BIRC6-AS2, TUBB8P1,
GADD45B, CACNA1E, PRPF3, NUP107, LINC02242, SLC24A5, ATP6V0E2-AS1, MT-ND5, AC023794.6, ACE, KIF13A, DEPDC1-AS2, EEF1AKMT1, RPL34P17, TCF3, SPATA33, PPP1R3B-AS1, PWWP2A, MANEAL, TMSB4XP4, IL27RA, AZU1, ENSG00000248238, ADAM12, HECTD3,
PLAU, LLPH-DT, SACM1L, LIG4, USP46, ENSG00000238029, TMEM121B, ENSG00000271099, ESS2, RNU6-418P, RFX5-AS1, XIST, MON1B, DHRS7, IGHV4-34, NCKAP5, FRS3, MCFD2, SRP68, AC008875.1, CNTNAP2, RPL17P28, LOC100129422, ENSG00000246560, TMEM220-AS1,
BOC, SNRNP40, CSRP1, EPC1-AS1, CCDC33-AS1, LOC124906382, GTF3C2-AS2, LOC100421173, ACOX3, AMDHD1, RBM7, RPS15AP1, USP2, 5S_rRNA, FNIP1, ENSG00000231471, RGS4, GDF15, ENSG00000258704, ENSG00000283201, AC013452.2, CORO6, RN7SL736P, RASA1, TLL1,
RPAP1, DANT2, MIR3926-1, AC005261.3, CDKN2AIP, ARMCX5, ENSG00000280347, SMAD2, PLD3, RNA5SP69, PTPN2, RGMB, AC098479.1, PGAM1P5, ENSG00000223669, NID2, ELOB, ENSG00000228082, MIR1284, MIR3926-2, ISL1, ENSG00000255318, SLIT2, ASXL3, ENSG00000255236,
ODAD4, CACFD1, ADAM3A, PRPF4, DPH2, RN7SL363P, ENSG00000231154, PPIL3, DLEU1-AS1, IDNK, H4C3, SYBU, ENSG00000242262, ENSG00000253889, UFL1, GAL3ST3, PRKCZ-DT, AL033381.2, TOLLIP-DT, HISLA, PAPPA2, PYY2, RPL22P19, USP15, HAND2,
ENSG00000236355, ZNF559, IMPDH1, ENSG00000270889, OARD1, ENSG00000242602, MIR1183, AC104123.1, RTCA, ENSG00000265008, GPSM1, ENSG00000270699, ING1, EML4, ENSG00000274874, BARHL1, MIR6783, AL009050.1, SDF2L1, AC087239.1, CCDC120, TACC1, AC099518.6, RHOBTB1, GOLGA4-AS1,
AC012368.1, TRMT13, C4orf36, TBC1D8-AS1, AC091045.1, OVOS2P, ENSG00000133961, PARS2, AC092119.3, ENSG00000231395, EDEM2, CES3, CPSF2, DNAH5, GSE1-AS1, RPN2, CDCA5, C6orf52, CHLSN, AC136489.1, STAB2, PADI1, ZNF677, LOC127814295, TMEM63B,
DNAJC13, GOLGA1, AL732292.2, LOC105370969, EXOC5, ENSG00000233328, RNA5SP258, AC011243.1, LOC105375610, CLTB, STPG1, ERLEC1, AC134043.2, STX6, RPL36AP14, ORC4, MIR4508, TRMT10C, AGPS-DT, ZNF100, SLC18A2-AS1, MT2A, TFAP4, ZNF649-AS1, MRPS30,
LINC02800, ENSG00000231147, KLF3, CEP170P1, AP003393.1, AC090971.1, LINC01140, RN7SKP96, AGPAT5, ENSG00000258633, MNX1, ENSG00000214552, DFFA, LINC01686, MIB1, SORT1, VPS53, ENSG00000258288, AC005597.1, ENSG00000236062, ENSG00000231441, AC103563.2, CD72, ZYX, CHIAP2,
AL358972.1, AARS1, IQCC, DLG1, LOC107985020, TMED9, LOC645405, DISC1-IT1, FAM222B, PCDHGB1, ICAM3, LOC107985126, PIWIL1, LOC124904778, FBXO6, ZFPM2, MRNIP-DT, GDF6, ENSG00000229101, AC068724.1, ENSG00000279461, ENSG00000264545, MSH6, LINC02389, TMEM163,
SETBP1, ETV1, AC064807.3, CA8, INSM2, GRM3, ENSG00000269303, GHRL, TMEM230, CLP1, GPRIN3, PER1, TRAK2, ENSG00000233797, BARD1, SLFNL1, USP29, CEP85, ZNF37BP, LINC00670, ENSG00000281348, ENSG00000267303, RHCG, AL359880.1, DYM,
DNASE1L1, LILRB1, ASTE1, MBD2, DYNLT2, ENSG00000278200, STX18-AS1, MSX2, LRP8, EBAG9, RNU1-46P, INO80E, ENSG00000280304, WDR37, CATSPER2P2, LNX1, TRGV9, RDX, ARHGEF11, CA13, ENSG00000225551, ENSG00000232789, ZCRB1, ZCCHC24, AC022726.2,
TRABD2B, CHTOP, AC084824.3, SFMBT2, ENSG00000270750, HMGCL, DRC5, DMRTB1, CBR4, RNA5SP326, KLHL17, ADGRE2, TRIM52, ENSG00000250400, AVEN, ENSG00000258446, RAB9A, RNA5SP20, EEF1GP8, MIDN, PMAIP1, CCNT1, BCL2L15, PRDX3, NMRK1,
RCAN1, ENSG00000283187, AC012065.1, ENSG00000224728, MBLAC1, CERS5, BRD2, LOC124900525, WDR5B, SORBS3, DENND11, WDR24, RNU1-16P, GNPTG, SLC44A1, SNORD14A, ENSG00000267148, EPB41, DCP1B, LOC105377155, CDK5RAP1, SYTL5, KCNS1, ENSG00000233117, LOC105374971,
CWC22, AC019131.1, ENSG00000244310, TAGLN2, PDS5B, ENSG00000281548, NCBP2-AS1, ELOA, TNFRSF18, PIH1D1, FDXACB1, PTOV1-AS1, GSEC, AC093424.1, CCDC88C-DT, MYBPC2, AL138885.2, B4GALT1-AS1, AP000915.2, AL035404.2, GRB2, ARL2-SNX15, LDHB, LOC124900311, RNA5SP333,
UBE2I, WIPF1, SPINT1-AS1, IFT88, REELD1, LINC00885, Z68871.1, MIR574, ZSWIM3, ENSG00000225742, SAC3D1, ENSG00000203321, RNU7-50P, TMEM221, ENSG00000215034, ENSG00000223538, UBE2F-SCLY, PARP2, VKORC1, ZIC3, CDH18, LOC105373346, SDR42E2, KREMEN2, AP001469.2,
LOC101929270, EEF1A1P49, LRRC4, CCDC122, RASSF2, SLC7A6, TMEM266, VN1R80P, SLC29A3, ZNF672, PDCD6IP, ENSG00000280187, LOC124906146, RN7SL519P, IL3RA, ENSG00000269054, RNU6ATAC, ENSG00000251513, HELZ, ENSG00000235924, LCMT1-AS2, GATA3, RPS23, INTS5, DCAF16,
GDF7, PLSCR2, RDH11, RUNX1T1, SLC27A5, COL25A1, AC012615.1, ENSG00000227508, WNK1, ENSG00000272888, ECSCR, JTB-DT, LNPK, ADGB, ENSG00000226314, RARA, PPIP5K2, DOK6, SGPP2, LNPEP, KRT36, ENSG00000236278, ENSG00000267174, MAP1LC3B, LINC02053,
EID3, ENSG00000259788, ENSG00000213888, CAPN1-AS1, HM13-IT1, CLIC4, EBF2, RPL21P74, KRT3, ENSG00000274344, AC067750.1, ENSG00000236790, KCNJ13, PCK1, RAP1GDS1, KDM5B, STK31, OR7A1P, PTPRVP, RNU6-757P, ENSG00000272502, OLFML2A, LOC124900323, ENSG00000233246, ENSG00000279479,
KRT40, SAMD13, MIR200A, MIR6803, ZNF235, BMPR1B, ENSG00000253394, ARL3, TRIM67-AS1, IFI16, ENTPD4, FRMD5, WHR1, PCDHB14, IGLC7, NUDT6, PPP2R2D, ZFAND1, CLEC2B, ZNF486, SP7, ENSG00000224157, ANKMY1, CSNK2A2, RPL35P5,
ASZ1, SLC25A35, ENSG00000251675, SGO1P1, SERPINB6, ENSG00000223635, PDGFRB, MARCHF6, TBC1D10B, ENSG00000242142, VPS13B, NRN1L, ANOS1, SNHG31, ENSG00000255469, GIGYF2, ANAPC13, ZNF112, CNNM3, AC007728.3, VWF, KCNK1, PSMC3, ENSG00000267140, SLC45A4-AS1,
MTND6P4, POGZ, AL133396.2, AP001610.3, LINC02828, LOC100128674, HDAC4-AS1, GCC2-AS1, AC120498.9, MIR933, RPL12P26, ENSG00000242797, DDX59, MRPL16, ENSG00000233403, EPHX1, TOR2A, TEX15, DYRK3, ENSG00000279276, ENSG00000282502, SPECC1-DT, BPIFB3, AP005131.2, RIPK2,
PCOLCE2, GPR158-AS1, SNORD27, SNORA3A, PCCB, SETP11, HES4, GLRB, ARRDC3-AS1, FBN3, CFAP53, ENSG00000280439, SLC13A5, ENSG00000255639, RRP7A, ENSG00000273151, EPO, ENSG00000238021, ENSG00000279711, NCF2, MIR3165, ARMC8, RPL10P15, RNU7-88P, AC110011.1,
AC108865.1, FLOT2, HSPA8P15, CARD11, SBK3, LINC00339, ENSG00000255960, AC020661.2, EIF2B1, TMCC1, ENSG00000251644, AC121764.1, TBC1D9, AC104564.4, IMPA2, ACAD11, STARD9, SLC6A11, RNU5F-8P, PDZD11, AL592161.1, AC006042.1, ENSG00000255104, FMC1-LUC7L2, TM4SF4,
MAPK12, DOHH, AC008734.2, POU5F1P3, MBD3, ZMYND8, ENSG00000229862, AL353681.1, UCHL3, ANKRD34A, SH2D4A, PLEKHB2, ENSG00000257221, CDKN1B, MMP15, MIR6499, SEPTIN9, MIEF1, JUP, ENSG00000230555, NT5DC1, BDP1, SEPSECS, ENSG00000205534, B4GAT1-DT,
NEUID, N4BP3, RALB, LINC00243, RN7SKP209, ATP5MG, DEPDC5, FBXL17, DNAJC1, ZNF432, RMRP, AL139241.1, ENSG00000259867, EPHA5, PGA5, IL23A, GRK5-AS1, ENSG00000273537, ENSG00000231566, MTO1, ARF3, DBI, PRICKLE2, IGFL2, SYVN1,
B3GALNT1, SPAG8, ENSG00000225674, LRSAM1, AC133961.1, ENSG00000229647, EDDM3A, ATP1A3, ENSG00000187534, ENSG00000225678, CDYL-AS1, ENSG00000220483, FOXO1, AL450344.3, ADHFE1, RAPGEF5, CLTCL1, ENSG00000279183, ZBTB6, OBI1-AS1, RPL7L1P21, ZNF285, SEC24C, PIP4P2, PTK2,
TIAL1P1, ENSG00000224322, CPEB3, IGHV3-65, LCLAT1, AC109597.2, MIR2113HG, ENSG00000267436, AP000235.1, RNA5SP174, ENSG00000253721, LINC02323, ENSG00000254091, EIF2AK4, AC117394.2, HDAC11-AS1, IL12RB2, MIR6090, LOC100130612, ANKHD1-DT, ZBED3, NEIL2, F10, NKPD1, ENSG00000237530,
ZNF681, FAM53A, DYNLL2-DT, ENSG00000231793, ENSG00000249249, HAPSTR1, POTEA, LOC105274304, IWS1, DHRS12, CBY1P1, INTS2, PFKFB3, EPHX2, WDR44, AL356017.1, CHKB-CPT1B, AL139246.1, BOLL, SLC35A1, RN7SL494P, H2BC27P, NT5C3B, PRKAG1, SOCS4,
CEP128, PPP1R3G, PACSIN1, ATG4D, SCRT1, RNU6-596P, MPP1, AC025754.1, SEC1P, PGM5P2, BTBD2, PPP3CB-AS1, RPS10P5, CENPS-CORT, TLX1NB, ENSG00000233058, AC126696.1, RPS2P1, AL049812.2, G2E3, GPCPD1, AC005019.2, ENSG00000259144, AOX1, RPS27P28,
MRM2, ENSG00000233661, SNRNP25, PDE4D, ZNF491, AC130371.1, CSTB, MIR34B, MIR548AW, DCUN1D1, ENSG00000265179, MIR126, TOPBP1, FGFR1OP2, SIPA1, LINC03122, LINC00641, LINC02626, HK3, RP1, EEF2K, FAM13B, TUFT1, KLHL5, CPB1,
LINC02466, STPG2-AS1, PROCA1, GANC, COQ10B, SDC3, ENSG00000260005, TUBGCP6, EDDM13, ENSG00000205716, RPLP0P5, QSER1, CFL1P8, C5AR1, LINC01551, SLC4A4, ENSG00000273701, SNORD43, TTLL5, AC135048.2, ERLIN2, ENSG00000226364, RSBN1, AC145207.2, SAV1,
MGAM2, ENSG00000272086, RNF31, ENSG00000272752, CIC, ZNF485, ENSG00000279039, LOC124901355, CORO1B, ENSG00000273734, UBE3C, AP005329.3, ENSG00000254692, SAA2, TRIM34, CRKL, TEX261, LINC00690, ENSG00000230104, AC092354.1, PARL, ZNF114, VLDLR-AS1, RNU6-1159P, LINC02259,
INO80B-WBP1, TSR2, PTGR2, EEA1, VCAM1, C5orf24, AC082650.1, RASIP1, TNS1, TRAF6, SBK1, RAB8A, ENSG00000272523, TLE3, TLNRD1, OXCT1, ENSG00000219891, KIAA1614-AS1, HOXA1, AC017067.1, CABLES1, AL138995.1, ENSG00000260735, WSB2, SLC17A5,
GNB3, SUPT20H, CCNL1, ENSG00000270775, ENSG00000235910, RGS5-AS1, C8orf82, KCNK4-CATSPERZ, CCDC28B, RABGAP1, SNHG32, OGT, KLF13, MAP2K4P1, RPL17P31, IGHVII-15-1, APOL3, MIR7156, WDHD1, DDX50, ENSG00000259349, ZBTB14, AC113146.1, CACNB1, ANKRD33B,
FNDC5, LINC01483, ENSG00000259157, ENSG00000277922, LOC124906189, ENSG00000250921, PTCD3, ENSG00000182621, PRKX, ENSG00000261424, LOC105379327, CEROX1, ADM, ARSA, PWP2, PDRG1, ZNF106, RPS6, AL133410.2, OAS3, GGT5, ENSG00000232200, ZNF503-AS1, AC126121.2, DPY19L2P2,
FLCN, HMGN2, ZNF701, COL4A4, AC104365.3, HEMK1, ADCY6-DT, RNU6-277P, ADGRG6, NHLRC2, RNF34, S100A1, ENSG00000276958, PMFBP1, ENSG00000267852, WDR35-DT, SLC16A12-AS1, NSMCE4A, FAM111B, MEX3D, PSMD13, EMC7, MYRIP, GPN2, ENSG00000258674,
BRK1, MRPS10, AL449423.1, EPN2, PLEKHG4, SPEM2, TOR1AIP1, MKRN1, ZC3H11A, GEMIN5, ATP8B2, IL6RP1, TRAPPC6A, FAXDC2, GCSAM, DDX59-AS1, GABRB1, ENSG00000214264, DNMT1, CHST7, GAPDHP57, PRRG2, PPM1K-DT, ENSG00000272657, NSL1,
ENSG00000279161, DSG3, PTGES, PALB2, NDUFS8, AL390254.1, ENSG00000280087, TPM3P9, ENSG00000204709, BPNT1, RIN1, CAMSAP2, ADAMTSL5, ZNF614, STAG3L3, SPRY3, SIRT4, ENSG00000271361, AL731533.1, AKAP7, SIGLEC7, TNFRSF8, LGALS1, PARD3B, ENSG00000279939,
TBC1D15, AP002802.1, STX17, AP000919.4, SARS2, NBPF9, HNRNPL, STAU2, LEO1, ENSG00000267005, PHLDA2, RN7SL525P, LINC00463, GFOD2, ABCG4, AC025262.1, ENSG00000277511, AP001267.1, VMP1, SPATA13, DNAH14, KCNH6, ZWINT, NPHP3-AS1, ENSG00000259066,
AL592431.2, CLEC1A, AOX2P, POMGNT1, ENSG00000278819, TGFBR1, POLK, LINC00851, RHOBTB3, ENSG00000252045, AC022400.4, FGF10-AS1, MALT1, PLPP7, GFI1, TSEN54, ABCE1, AC106871.1, ENSG00000279744, ARRDC4, TFB1M, KCNK4, AL353152.1, AKAP5, MIR4727,
AC025287.2, HTRA4, TIPARP, RALGAPB, ENSG00000225386, RNF170, RPSAP74, HOXB6, AC008736.2, AC138207.4, CLEC3B, REEP3, BX323046.1, YWHAQ, LINC00506, RALGAPA2, DCAF8-DT, ANXA5, HOMER1, PRSS29P, PPARA, RUBCNL, SAMM50, CAD, ENSG00000205424,
STAG3, RPS4XP19, ZFP82, B3GNT4, VAPA, ENSG00000250517, MRPL24, ENSG00000261215, TRGJP2, G6PC3, ITIH2, ENSG00000236527, TAX1BP1-AS1, LXN, AL365205.4, AC007159.1, TMEM237, SSBP4, MT-TI, LOC124903031, LOC124900217, ENSG00000254670, DPYSL5, MLLT3, ENSG00000214559,
TTBK2, KDM5D, TNFRSF19, LACTB2, PGK1, GPC1, SP2, PYURF, LOC124902324, ARTN, CDH4-AS2, DKK2, WDR25, B3GNT5, ULK1, RPL7, RNU6-584P, SUCLA2, ELAPOR1, ZMYM2, RN7SL446P, ENSG00000213594, PRDM4, TXNDC16, TRAF2,
AMOTL2, RABEP2, LINC02846, LCDR, AC106028.4, NXPH3, ATP6V0D1-DT, CMTR2, PSMC2, CMKLR1, TEX41, ENSG00000229036, TGFA, LOC105370921, KCNQ1DN, BEST3, VPS37A, LOC102724023, SRP14-DT, MC1R, NCR1, MIR23B, PSMC1, HAT1, LINC03008,
RBM28, ALDOC, ENSG00000254678, FOXI1, SNX5, SNX15, NADK, AC104534.1, MIR4492, NDUFB9, IGSF11-AS1, ENSG00000273047, MPV17L2, NFKBIB, AC007463.1, NOP58, LOC100419859, ENSG00000278454, AL353708.3, NICN1, MAP3K14, MIR607, EIF5A2, ZDHHC11, COMMD8,
TSEN34, AP000282.1, LINC02052, SNORA63, MIR3945HG, BRF2, ENOX1, ZKSCAN7P1, NAP1L5P1, ENSG00000257718, SNORA27, RD3, COMMD3-BMI1, AMPD2, BTF3L4, SETX, CHI3L1, ENSG00000275294, FANCE, ENSG00000255088, RBFADN, ENSG00000259003, ENSG00000205414, SLC12A2, AKT1S1,
GOLGB1, TMEM123, TMEM37, TRIM65, WFIKKN1, FGFR4, KATNAL1, MTHFD1LP1, ENSG00000283143, KRT15, SMASR, RNF38, CALM2, RPS29P25, ZNF620, GAB2, ENSG00000213003, APOBEC3D, SLC30A2, RPL5P14, CUL1, MCEMP1, IMP3, MET, TMEM63A,
PRXL2A, C9orf72, LATS2, HSPB1, TMEM14B, ZNF841, MOB3C, ENSG00000273596, ENSG00000279083, ENSG00000270069, AP003119.1, ENSG00000271537, BATF3, TPK1, COX6B2, RPAIN, ABCA11P, ENSG00000228007, POLR3GL, DCBLD1, AC087521.1, PLSCR3, EP300-AS1, SF3A3, PRRC2A,
EEF1A1P24, PIWIL4-AS1, ENSG00000224911, LINC01132, RHOB, AL008635.1, SEPTIN4-AS1, AL355803.1, IGLV3-17, ENSG00000243501, ENSG00000229485, EML6, VAT1, SNORA16A, DSC3, CTNNA1, ZNF337-AS1, ENSG00000234680, CNIH2, ZFTA, TCF7L1-IT1, ELFN1-AS1, ENOSF1, ENSG00000226747, FARP2,
WWC1, ENSG00000230955, LINC00173, SST, TBC1D29P, ARRDC3, DIAPH2, MKI67, KBTBD11, TXNRD1-AS1, ENSG00000267654, ENSG00000251537, AC079313.2, RPL7AP73, CRIPT, AC110058.1, AC068672.1, PRPH, AP000892.3, RN7SKP50, GBP4, ATP8B3, AL121790.2, ABHD14A, ENSG00000248660,
MIR4300HG, ENSG00000231855, RBM48, MSL1, PDGFA, ENSG00000277438, ZCWPW2, AJ003147.2, GPR19, CALCRL, MIR5189, ACAA2, AP3S2, AC011495.3, KIAA2012, NABP2, ASPN, MIR4288, APPBP2, EIF2B5, SAE1, ENSG00000278256, TDRKH-AS1, C22orf39, MEX3B,
PIGM, TSPO, TTLL9, ENSG00000188185, AC016738.1, LINC00494, RNU6-689P, MRS2, AP001628.1, SNAI2, ENSG00000267173, MRM3, UBAP1, ENSG00000204685, C1QTNF9B, PLPPR2, PRKCA, COPZ1, MIR4634, ENSG00000232903, ALDOA, RORA-AS1, ENSG00000251445, NOP10, CTU2,
FBLN7, ENSG00000283467, RNU6-1303P, ZHX1-C8orf76, MTMR9, NCAPD2, KCNK6, PC, TAP2, ENSG00000280571, SLC2A3, ENSG00000282907, C20orf141, RNF180, SNTG1, LOC124902013, ENSG00000258376, SEMA4A, CDK6, PDGFD, ELOVL5, AC103952.1, FH, ASB15, SNX2,
AKNA, CLASRP, BKGD, SPHK2, ENSG00000268034, AC061975.4, MT-CO2, ENSG00000256937, BORA, SUSD1, RAPH1, ENSG00000282988, RPS6KA4, ETS1, ENSG00000267426, RPS27L, ZNF286A, ITGAL, MIR4252, AC073263.2, BCYRN1, FGR, ENSG00000248546, ALOXE3, AC025575.1,
ENSG00000283234, CCDC159, ENSG00000268510, KL, AL357518.1, MAGI2, USP31, RN7SL75P, OR10C1, ARSB, SDK2, LOC100422497, KARS1, GOLGA2, ENSG00000229388, FMNL1-AS1, ENSG00000259192, RNF138, LITATS1, ZNF8, CWH43, NPHP4, AL162497.1, SLC39A9, LYRM2,
ENSG00000232603, CCDC86, BNIP3P39, ATP6AP1, RELA, ENSG00000231933, CNTNAP5-DT, SRRM5, MGAT4A, ENSG00000230124, ENSG00000251484, AK3, MED19, RNA5SP505, LINC01169, ENSG00000249051, ENSG00000258072, MIR4489, HEATR5A, CHSY3, LOC401703, MIR3181, ENSG00000253779, RNF115, HTATIP2,
CEP57L1, DCAF11, LSM8, SHQ1, CCNB1, TARBP1, FOXO4, KCNA6-AS1, SKP2, ENSG00000279412, AP003117.2, DUT-AS1, GPN1, PWP1, WASL, ENSG00000255059, DENND6B, ENSG00000266397, ENSG00000249345, RNU6-247P, UBL7-DT, ARMCX5-GPRASP2, RN7SKP241, ENSG00000232259, GFRA1,
PPP1R16A, LINC01044, RPL24P7, ZNF777, AC008871.1, ENSG00000236583, LINC01750, HDDC2, PRAME-AS, ACTR1B, RPS8P9, ENSG00000237274, VN1R35P, SNU13, ENSG00000266969, ENSG00000269009, ENSG00000271596, ZNF674-AS1, AL731566.3, MIR6868, HSPA9, SLC2A6, ENSG00000253445, ENSG00000235943, ENSG00000227195,
TBC1D14, KIAA0930, PRKG1-AS1, WDR36, ENSG00000239995, HLA-E, ENSG00000228262, GDAP1, AC087276.2, CEP15, PDIA5, WDR3, CFAP97, MTMR1, CAGE1, RNU4-44P, STK3, H1-10, TMUB2, HCCS, VDAC1P9, RNVU1-15, ENSG00000266910, XDH, ANKRD36BP2,
LOC100129923, ENSG00000236420, EBF1, ENSG00000235021, PPIE, AL137127.1, KLRK1, EPS15L1, RN7SL426P, GAS2L3, ENSG00000280202, H4C9, WDR54, SERPINF1, RALGDS, AAMP, PLSCR1, ENSG00000257658, TBC1D5, SCARA3, OR7E7P, TICAM2, AVP, MAEL, EBI3,
RBSN, DCAF7, TMEM132E, INVS, MMP11, AL356019.1, IREB2, PGPEP1L, DUXAP11, MYD88, MYOM1, RNU6-113P, H3C10, FAM217B, CCDC107, LOC107986178, AC090617.1, CXXC5-AS1, ENSG00000230418, PUS7, LINC01056, MIR1197, PCGF3, ENSG00000250247, ZNF582,
WIPF3, ENSG00000216775, PSMA7, RNA5SP109, GS1-600G8.3, SEC24D, PARD6G-AS1, VPS4A, TP63, WLS, NUP50P4, SNRNP35, RIPOR1, PRDM2, ENSG00000259755, CSNK1E, ENSG00000228065, IL34, CHRM1-AS1, SIKE1, RBM12, SPESP1, OR9G2P, TWNK, ENSG00000262001,
SPINT1, COPB2, PITPNA, LINC02074, CSTPP1, WDR20, ENSG00000270136, ITPR1, ENSG00000283270, PPP2R1A, GOLGA8M, SNAPC1, AL157400.5, RN7SL786P, PIGH, ITPR2, TFAP2E-AS1, ENSG00000261427, MAP7-AS1, LSM11, SFPQ, SLC6A13, ENSG00000262660, ITGA11, MPDZ,
TRBV28, AC011726.3, SEMA3B, ENSG00000230212, TMEM165, ENSG00000256248, TMEM156, NPPB, AL031963.1, F2RL1, ENSG00000234446, RNU6-235P, VGLL4, ZZEF1, ZC3H7B, PTPN22, RN7SL479P, AQP2, CDCA4, SMIM29, OXER1, MRPS12, SLC25A44, AC136475.7, MEGF9,
RPL17, AP002856.3, LGALS4, AC091917.3, AP2S1, IFNLR1, ENSG00000250244, PJA1, PKP1, RCOR2, TMEM26-AS1, HAAO, HK2-DT, CFAP20DC, RPL7AP78, GRN, TCAP, TVP23C-CDRT4, DUX4L18, TMEM200B, PSMG1, HIKESHI, UBXN7, SMIM10L1, TBC1D2B,
FANCM, NRN1, RUNX3, SURF2, LINC00892, TTC21A, NPM1P39, CAPNS1, AC005759.1, ENSG00000231369, ENSG00000224302, INSIG1-DT, AGFG1, TRBJ2-6, ENSG00000279120, TULP3, FAM185A, TSPAN5, RN7SL473P, GLDC, ZEB1, GRM8, ENSG00000231584, TERF1, AL031118.1,
IGFL2-AS1, RN7SL182P, RN7SKP34, ANKFY1, AC105137.2, MARVELD3, ENSG00000262560, NPFFR1, ZNF799, INSR, TSLIG3C, RNA5SP47, LOC102724479, AC016257.1, SIT1, ZNF695, ENSG00000257384, ZNF33B, B3GALT5, ZNF322, MICOS13, TAF9B, MAPKAPK2, C1orf21-DT, RNFT1,
ENSG00000251131, AC007513.1, SNORD98, TM7SF2, IGHV7-81, SNRPB2, TSC2, ENSG00000228173, ERVK3-1, MAB21L2, ABCA12, SAA2-SAA4, DYNC2LI1, KLC4, DUOXA1, WDR93, ENSG00000258529, LINC03102, MSC-AS1, MROH2A, ENSG00000233349, UNC5C, GLYCAM1, RNFT1-DT, ENSG00000250316,
C2CD4D, ZNF383, ABHD11, QRICH1, NFIX, GSTA9P, DET1, SMG7-AS1, GRK2, STIP1, AL354726.1, PEX11G, DHX29, LIF, EFNA5, KBTBD13, COX5A, TRIM47, ABR, ENSG00000271253, HMG20A, BLOC1S5-TXNDC5, STK35, TMEM87B, ZNF75D,
MDC1-AS1, ST3GAL5, ETFDH, ENSG00000269403, ENSG00000267245, AC092839.2, RNU6-531P, VEGFC, ENSG00000236514, CIART, JSRP1, ERCC6, snoZ196, IGLV1-51, ZNF324B, ENSG00000235579, LTK, RMI2, ENSG00000259164, CEBPE, ENSG00000250529, PLAC9, LOC101929566, TSC22D1, CCT4,
ADCY10P1, ZBTB7A, CCDC68, COL18A1, POPDC1-AS1, MRPL58, ENSG00000271779, AQP8, NOP35P1, MTND5P33, UNC79, PURG, RNA5SP190, ATP13A4, SPX, XYLT2, RAD52, AC009630.2, SOX5, AC118658.1, ENSG00000223799, LOC107987014, ENSG00000229498, COL4A2-AS1, ENSG00000257289,
ENSG00000275163, MLXIP, RNA5SP116, UBE2C, SHPK, ANP32B, LINC02293, ZPBP2, ENSG00000231856, ACAT1, AC003988.1, AC006299.1, ENSG00000279502, NUDCD2, DNAJC27, ENSG00000255966, USP3, CTBP1, ENSG00000261047, CHD3, SCAPER, LINC02643, ZNF217, ICE2P2, DARS1,
ERBB2, ULBP3, HSD17B3-AS1, LINC02548, YBEY, GRAMD1A, FABP4, AC009088.1, CD70, IGLV4-69, AC112219.2, REG4, AC100786.2, ENSG00000255968, LTB4R2, GCG, ENSG00000172014, ENSG00000232445, CUEDC1, PHOSPHO2, HTRA1, DIPK2B, LINC00229, TAFAZZIN, ENSG00000279767,
SMARCD2, MIR6816, DCAF10, USP39, ID4, ENSG00000254973, AP000474.1, LOC101928008, AC027601.3, VIM, ENSG00000270269, ENSG00000269755, SEC11A, BHLHA15, HGF, HMGN1P6, FNDC3A, CHD2, CPNE7, AC090844.2, PCED1A, ENSG00000225727, PRICKLE3, ACAD10, SETMAR,
LOC124904546, XPOT, FGL2, DNAJB8, LINC02915, ENSG00000260614, KIAA0319, UBXN1, CLN3, DMD, AL132711.1, LOC646804, NINJ2-AS1, C2orf92, NR1H4, LOC100506235, APOBEC3C, SEMA6C, FAR2-AS1, ARHGEF2, NDST2, LOC105370670, CEP290, FADD, HEY1,
ENSG00000235606, CD6, AL138731.1, HSD11B1-AS1, MCF2L, ENSG00000269533, VPS33B-DT, TMPRSS12, BDNF-AS, NPY1R, ENSG00000279075, ARHGEF7-AS2, ENSG00000280232, ENSG00000225672, AC002368.1, G3BP1, SKAP2, RRAS2, CLIC3, AC007673.1, ENSG00000267322, FHIP1B, LURAP1, MIR301B, AC025566.1,
KASH5, MIR548AC, ENSG00000255513, AL354861.3, MED25, ENSG00000245694, AC004147.1, NUP153, TOM1L2, ENSG00000106540, PFAS, PLCD1, KLC1, RPS2P48, ZFP91P1, SLC26A2, AC090948.1, TMED7, LINC00589, ENSG00000203761, ENSG00000229421, AC008667.4, AC124067.2, ENSG00000225221, ENSG00000267396,
ENSG00000237264, CDCA8, TXN, UBR2, LINC02756, ENSG00000270856, KLHL11, AFG3L2, LINC02766, MIR30B, CD2, ZNF436, PTMA, ENPEP, ZNF548, TXNDC15, CASC11, ENSG00000278982, HEY2-AS1, CCN1, PDPK1, GPR35, SLC45A1, MUC3A, SOCS3-DT,
AC073964.1, GIPC2, ENSG00000231643, KAT5, CPS1, ENSG00000234350, VSIR, TXNL4A, LOC100996660, NDUFA2, RNVU1-4, PLEKHB1, C1QTNF1-AS1, ENSG00000283138, SNRPB2P1, RET, ENSG00000233247, ACRBP, P2RX5-TAX1BP3, ALAS1, AL732314.6, RN7SKP122, ENSG00000227097, SFT2D2, CPNE9,
EGFLAM-AS5, FOXP1, LOC729654, TRIM26, PNPLA3, SLC30A1, AXIN1, PCF11, ENSG00000234513, SUMO3, AL512506.1, ZBTB11-AS1, ENSG00000225813, MIR200C, ENSG00000225506, XPA, NFASC, LOC124900394, DCTD, PBRM1, AHI1-DT, ENSG00000234174, OSTM1, XIRP1, SNN
